# Tube feeding

Organism: Homo sapiens
Source: Human Phenotype Ontology gene annotations

Feeding problem necessitating food and nutrient delivery via a tube.

Genes with this phenotype in their diseases (45):
- ACTA1 (actin alpha 1, skeletal muscle): congenital myopathy 2c, severe infantile, autosomal dominant (OMIM:620278, 1/1)
- AHDC1 (AT-hook DNA binding motif containing 1): AHDC1-related intellectual disability - obstructive sleep apnea - mild dysmorphism syndrome (OMIM:615829, 1/1)
- ASXL3 (ASXL transcriptional regulator 3): Bainbridge-Ropers syndrome (OMIM:615485, 3/4)
- CDC42BPB (CDC42 binding protein kinase beta): Chilton-Okur-Chung neurodevelopmental syndrome (OMIM:619841, 1/14)
- CLPB (ClpB family mitochondrial disaggregase): 3-methylglutaconic aciduria, type VIIB (OMIM:616271, 1/5)
- CRELD1 (CRELD disulfide isomerase 1): Jeffries-Lakhani neurodevelopmental syndrome (OMIM:620771, 8/18)
- DNM1 (dynamin 1): developmental and epileptic encephalopathy, 31B (OMIM:620352, 1/2)
- DTYMK (deoxythymidylate kinase): neurodegeneration, childhood-onset, with progressive microcephaly (OMIM:619847, 1/2)
- EHMT1 (euchromatic histone lysine methyltransferase 1): Kleefstra syndrome 1 (OMIM:610253, 9/104)
- EIF4A2 (eukaryotic translation initiation factor 4A2): neurodevelopmental disorder with hypotonia and speech delay, with or without seizures (OMIM:620455, 8/8)
- EPRS1 (glutamyl-prolyl-tRNA synthetase 1): leukodystrophy, hypomyelinating, 15 (OMIM:617951, 1/4)
- FBP2 (fructose-bisphosphatase 2): leukodystrophy, childhood-onset, remitting (OMIM:619864, 2/3)
- FBXO11 (F-box protein 11): intellectual developmental disorder with dysmorphic facies and behavioral abnormalities (OMIM:618089, 1/20)
- GNS (glucosamine (N-acetyl)-6-sulfatase): mucopolysaccharidosis type 3D (OMIM:252940, 1/3)
- GTF3C3 (general transcription factor IIIC subunit 3): neurodevelopmental disorder with dysmorphic facies, brain anomalies, and seizures (OMIM:621201, 1/1)
- HERC2 (HECT and RLD domain containing E3 ubiquitin protein ligase 2): Prader-Willi syndrome (OMIM:176270, 216/244)
- KCNQ5 (potassium voltage-gated channel subfamily Q member 5): intellectual developmental disorder, autosomal dominant 46 (OMIM:617601, 1/4)
- KIAA0753 (KIAA0753): short-rib thoracic dysplasia 21 without polydactyly (OMIM:619479, 1/1)
- LAMB2 (laminin subunit beta 2): Pierson syndrome (OMIM:609049, 1/4)
- LMNA (lamin A/C): congenital muscular dystrophy due to LMNA mutation (OMIM:613205, 3/15)
- MAGEL2 (MAGE family member L2): Prader-Willi syndrome (OMIM:176270, 216/244)
- MKRN3 (makorin ring finger protein 3): Prader-Willi syndrome (OMIM:176270, 216/244)
- MKRN3-AS1 (MKRN3 antisense RNA 1): Prader-Willi syndrome (OMIM:176270, 216/244)
- MTM1 (myotubularin 1): X-linked myotubular myopathy (OMIM:310400)
- NAA10 (N-alpha-acetyltransferase 10, NatA catalytic subunit): Ogden syndrome (OMIM:300855, 1/8)
- NEXN (nexilin F-actin binding protein): autosomal recessive dilated cardiomyopathy 2M (OMIM:621261, 1/1)
- NPAP1 (nuclear pore associated protein 1): Prader-Willi syndrome (OMIM:176270, 216/244)
- NSUN2 (NOP2/Sun RNA methyltransferase 2): intellectual developmental disorder, autosomal recessive 5 (OMIM:611091, 1/1)
- OFD1 (OFD1 centriole and centriolar satellite protein): Joubert syndrome 10 (OMIM:300804, 2/2)
- PSMC1 (proteasome 26S subunit, ATPase 1): neurodevelopmental disorder with poor growth, spastic tetraplegia, and hearing loss (OMIM:620071, 2/3)
- PWAR1 (Prader Willi/Angelman region RNA 1): Prader-Willi syndrome (OMIM:176270, 216/244)
- PWRN1 (Prader-Willi region non-protein coding RNA 1): Prader-Willi syndrome (OMIM:176270, 216/244)
- RAPSN (receptor associated protein of the synapse): congenital myasthenic syndrome 11 (OMIM:616326, 2/4)
- RFC4 (replication factor C subunit 4): Morimoto-Ryu-Malicdan neuromuscular syndrome (OMIM:621010, 1/1)
- RNU4-2 (RNA, U4 small nuclear 2): neurodevelopmental disorder with hypotonia, brain anomalies, distinctive facies, and absent language (OMIM:620851, 15/53)
- SCN4A (sodium voltage-gated channel alpha subunit 4): congenital myopathy 22B (OMIM:620369, 1/10)
- SNF8 (SNF8 subunit of ESCRT-II): developmental and epileptic encephalopathy 115 (OMIM:620783, 3/4)
- SNHG14 (small nucleolar RNA host gene 14): Prader-Willi syndrome (OMIM:176270, 216/244)
- SNORD115-1 (small nucleolar RNA, C/D box 115-1): Prader-Willi syndrome (OMIM:176270, 216/244)
- SNORD116-1 (small nucleolar RNA, C/D box 116-1): Prader-Willi syndrome (OMIM:176270, 216/244)
- TAFAZZIN (tafazzin, phospholipid-lysophospholipid transacylase): Barth syndrome (ORPHA:111, frequent)
- TBCK (TBC1 domain containing kinase): hypotonia, infantile, with psychomotor retardation and characteristic facies 3 (OMIM:616900, 7/10)
- TOM1 (target of myb1 membrane trafficking protein): immunodeficiency 85 and autoimmunity (OMIM:619510, 1/2)
- YARS1 (tyrosyl-tRNA synthetase 1): neurologic, endocrine, and pancreatic disease, multisystem, infantile-onset 2 (OMIM:619418, 8/8)
- ZNF462 (zinc finger protein 462): Weiss-Kruszka Syndrome (ORPHA:502430, occasional)

Genes in whose patients this phenotype was looked for and not seen (2):
- KDM2B (lysine demethylase 2B): neurodevelopmental disorder with congenital cardiac defects and variable renal and ocular abnormalities (OMIM:621474, 0/1)
- SNF8 : neurodevelopmental disorder plus optic atrophy (OMIM:620784, 0/4)

Further genes annotated to more specific terms (200):
AASS, ABCD1, ACSF3, ADNP, AFF4, AFG2A, ALG12, ALG2, ALS2, ANAPC1, ASPA, ATP13A2, B3GALT6, BLM, BORCS8, BRAF, BSND, C2CD3, CAMLG, CARS2, CDKL5, CDON, CLCN6, CLCNKA, CLCNKB,
CLN8, CLTCL1, COG5, COL2A1, COL4A5, COL4A6, COL7A1, COX18, COX8A, CREBBP, CRIPTO, CTCF, DALRD3, DAND5, DCHS1, DEGS1, DHRS3, DHRSX, DISP1, DLK1, DLL1, DNM1L, DOT1L, DPM1, DPM2,
DYRK1A, EDEM3, EN1, EP300, EPG5, EPM2A, ERLIN1, FAT4, FDFT1, FDXR, FGF4, FGF8, FGFR1, FOXH1, FOXP2, FOXP3, FUS, GALC, GAS1, GFM2, GLI2, GNB2, GNE, GNPTAB, GPT2,
GRIN1, GRM7, HACD1, HECW2, HNRNPK, IDH1, IKZF2, ITCH, ITGA7, KCNK9, KLHL40, KNSTRN, KRAS, KRT14, KRT5, LONP1, LRPPRC, MAP2K1, MAP2K2, MAP3K20, MECP2, MEG3, MFF, MGAT2, MOGS,
MPDU1, MT-TE, MTRFR, MYL1, MYL2, MYO1H, NACC1, NHLRC1, NODAL, NONO, NRCAM, NSD1, PACS1, PDE10A, PDHA1, PGAP1, PGAP2, PGAP3, PIGL, PIGO, PIGT, PIGU, PIGV, PIGW, PIGY,
PIK3CD, PLCH1, PLP1, PNPT1, POLR1A, PPP2R1A, PRPS1, PSAP, PSAT1, PTCD3, PTCH1, PTPN23, PUF60, RALGAPA1, RBMX, RBSN, RECQL4, RNF13, RNU2-2, RTL1, SATB2, SCN1A, SCN3A, SELENON, SEPSECS,
SETBP1, SHH, SIGMAR1, SIM1, SIX3, SLC1A4, SLC35A2, SLC5A6, SMC1A, SNRPN, SON, SORD, SPG11, SPOP, SPOUT1, SPTBN4, SPTLC1, SPTLC2, SRCAP, STAG2, STIL, SYNE1, TARDBP, TCEAL1, TFG,
TGIF1, TOR1A, TP63, TPM2, TPM3, TRAPPC12, TRIO, TRIP4, TRMT2B, TRMU, TSEN15, TSEN2, TSEN34, TSEN54, TXN2, UBQLN2, UBTF, UGDH, VPS50, WAC, WDR26, WSB2, YY1, ZIC2, ZNF699

Identifier: HP:0033454
Parent terms: is a Feeding difficulties
Child terms with annotated genes: Nasogastric tube feeding in infancy (34); Gastrostomy tube feeding in infancy (126); Gastrojejunal tube feeding in infancy (3); Nasogastric tube feeding (50)
